# spondylometaphyseal dysplasia corner fracture type

Organism: Mus musculus
Source: Alliance of Genome Resources disease annotations
Evidence codes: IEA electronic annotation

A spondylometaphyseal dysplasia characterized by flake-like, triangular, or curvilinear ossification centers at the edges of irregular metaphyses that simulate fractures that has material basis in heterozygous mutation in FN1 on chromosome 2q35.

Associated genes (1):
- Fn1 (fibronectin 1): implicated via orthology, IEA based on FN1 (Hsa)

Identifier: DOID:0112297
Synonyms: SMDCF; spondylometaphyseal dysplasia, Sutcliffe type
Parent terms: is a autosomal dominant disease; is a spondylometaphyseal dysplasia; is a Tibial Fractures; is a Growth Disorders
